# diabetic encephalopathy

Organism: Drosophila melanogaster
Source: Alliance of Genome Resources disease annotations
Evidence codes: IEA electronic annotation

A brain disease that is characterized by functional impairment of cognition, cerebral signal conduction, neurotransmission and synaptic plasticity, and underlying structural pathology associated with diabetes.

Associated genes (4):
- Ide (Insulin degrading metalloproteinase): marker via orthology, IEA based on IDE (Hsa)
- gskt (gasket): marker via orthology, IEA based on Gsk3b (Rno)
- sgg (shaggy): marker via orthology, IEA based on Gsk3b (Rno)
- Appl (beta amyloid protein precursor-like): marker via orthology, IEA based on App (Rno)

Identifier: DOID:0050850
Synonyms: diabetic encephalopathies
Parent terms: is a Diabetes Complications; is a brain disease
